# abnormally localised outflow tract

Organism: Xenopus laevis
Source: Xenbase phenotype annotations

An abnormally localised outflow tract.

Genes whose perturbation gives this phenotype (6):
- adprhl1.L (ADP-ribosylhydrolase like 1 L homeolog): CRISPR PMID:32726316
- adprhl1.S (ADP-ribosylhydrolase like 1 S homeolog): CRISPR PMID:32726316
- atp4a.L (ATPase H+/K+ transporting subunit alpha L homeolog): morpholino injection PMID:22832275
- atp4a.S (ATPase H+/K+ transporting subunit alpha S homeolog): morpholino injection PMID:22832275
- zic3.L (Zic family member 3 L homeolog): morpholino injection PMID:22285814
- zic3.S (Zic family member 3 S homeolog): morpholino injection PMID:22285814

Identifier: XPO:0126435
Synonyms: abnormal position of outflow tract
